Organism: Homo sapiens
Source: miEAA, NPInter mature

microRNAs (27):
hsa-miR-3153, hsa-miR-607, hsa-miR-130a-3p, hsa-miR-939-5p, hsa-miR-2117, hsa-miR-4267, hsa-miR-454-3p, hsa-miR-3128, hsa-miR-579-3p, hsa-miR-92a-1-5p, hsa-miR-766-3p, hsa-miR-149-3p, hsa-miR-3179, hsa-miR-6884-5p, hsa-miR-488-3p, hsa-miR-323a-3p, hsa-miR-2116-3p, hsa-miR-29a-3p, hsa-miR-328-3p, hsa-miR-130b-3p, hsa-miR-29c-3p, hsa-miR-485-3p, hsa-miR-29b-2-5p, hsa-miR-9-3p, hsa-miR-338-3p,
hsa-miR-940, hsa-miR-3154

microRNA set: RWDD2B
